Organism: Homo sapiens
Source: Harmonizome dataset GeneSigDB Published Gene Signatures
Set type: PubMedID
Association: gene-PubMedID associations by PubMedID of publication reporting gene signature
Measurement: association by data aggregation

Genes (71):
- ABCA6 (ATP binding cassette subfamily A member 6)
- ADAM11 (ADAM metallopeptidase domain 11)
- ADCY2 (adenylate cyclase 2)
- ADIPOQ (adiponectin, C1Q and collagen domain containing)
- ALDH1A1 (aldehyde dehydrogenase 1 family member A1)
- ALDH1L1 (aldehyde dehydrogenase 1 family member L1)
- CAV1 (caveolin 1)
- CCDC82 (coiled-coil domain containing 82)
- CD34 (CD34 molecule)
- CDH1 (cadherin 1)
- CIDEC (cell death inducing DFFA like effector c)
- CRYL1 (crystallin lambda 1)
- DHCR7 (7-dehydrocholesterol reductase)
- DOCK3 (dedicator of cytokinesis 3)
- DPT (dermatopontin)
- ELN (elastin)
- EMCN (endomucin)
- ERBB2 (erb-b2 receptor tyrosine kinase 2)
- ERG (ETS transcription factor ERG)
- F2R (coagulation factor II thrombin receptor)
- FAAP20 (FA core complex associated protein 20)
- FABP4 (fatty acid binding protein 4)
- FKBP4 (FKBP prolyl isomerase 4)
- FOXN3 (forkhead box N3)
- GDPD2 (glycerophosphodiester phosphodiesterase domain containing 2)
- HELZ (helicase with zinc finger)
- HSPA8 (heat shock protein family A (Hsp70) member 8)
- IGF1 (insulin like growth factor 1)
- JAK2 (Janus kinase 2)
- MARCHF7 (membrane associated ring-CH-type finger 7)
- MFAP4 (microfibril associated protein 4)
- MIEN1 (migration and invasion enhancer 1)
- MMP24 (matrix metallopeptidase 24)
- MMP3 (matrix metallopeptidase 3)
- MRGPRF (MAS related GPR family member F)
- MYBPC2 (myosin binding protein C2)
- NECAB1 (N-terminal EF-hand calcium binding protein 1)
- NGFR (nerve growth factor receptor)
- NRGN (neurogranin)
- OMD (osteomodulin)
- PDK4 (pyruvate dehydrogenase kinase 4)
- PECAM1 (platelet and endothelial cell adhesion molecule 1)
- PIK3CD (phosphatidylinositol-4,5-bisphosphate 3-kinase catalytic subunit delta)
- POU2F2 (POU class 2 homeobox 2)
- RASAL2 (RAS protein activator like 2)
- RBP4 (retinol binding protein 4)
- RCSD1 (RCSD domain containing 1)
- RPIA (ribose 5-phosphate isomerase A)
- RPL31 (ribosomal protein L31)
- RPL34 (ribosomal protein L34)
- SCARB1 (scavenger receptor class B member 1)
- SELENOP (selenoprotein P)
- SFRP1 (secreted frizzled related protein 1)
- SLF1 (SMC5/6 complex localization factor 1)
- SPARCL1 (SPARC like 1)
- STUB1 (STIP1 homology and U-box containing protein 1)
- SYNE3 (spectrin repeat containing nuclear envelope family member 3)
- TEK (TEK receptor tyrosine kinase)
- TF (transferrin)
- TFAP2A (transcription factor AP-2 alpha)
- TGFBR2 (transforming growth factor beta receptor 2)
- TLCD5 (TLC domain containing 5)
- TNFRSF1B (TNF receptor superfamily member 1B)
- TNXB (tenascin XB)
- TUBB6 (tubulin beta 6 class V)
- TXNIP (thioredoxin interacting protein)
- UBE2L3 (ubiquitin conjugating enzyme E2 L3)
- UST (uronyl 2-sulfotransferase)
- VPS37C (VPS37C subunit of ESCRT-I)
- VWF (von Willebrand factor)
- YWHAB (tyrosine 3-monooxygenase/tryptophan 5-monooxygenase activation protein beta)

Gene set: 18490921-Table3
Study: PMID:18490921
Link: http://genesigdb.org/genesigdb/signaturedetail.jsp?signatureId=18490921-Table3
